# TG(18:2(9Z,12Z)/18:1(11Z)/22:5(7Z,10Z,13Z,16Z,19Z))

Organism: Homo sapiens
Source: Harmonizome dataset HMDB Metabolites of Enzymes
Set type: metabolite
Association: protein-metabolite associations by manual literature curation
Measurement: association by literature curation

Genes (34):
APOA1, APOA4, APOA5, APOB, APOC3, APOE, CD36, CEL, CES1, CETP, CPT1A, CPT1B, CPT2, DGAT1, DGAT2, LIPA, LIPC, LIPE, LIPF, LIPG, LPL, MGLL, MOGAT1, MOGAT2, MOGAT3,
MTTP, P4HB, PLB1, PNLIP, PNLIPRP1, PNLIPRP2, PNPLA3, PNPLA4, SLC27A1

Link: http://www.hmdb.ca/metabolites/HMDB52543
